Set: MAPK4
Species: Homo sapiens
Database: Harmonizome dataset Pathway Commons Protein-Protein Interactions
Description: mitogen-activated protein kinase 4. Mitogen-activated protein kinase 4 is a member of the mitogen-activated protein kinase family. Tyrosine kinase growth factor receptors activate mitogen-activated protein kinases which then translocate into the nucleus and phosphorylate nuclear targets. Alternative splicing results in multiple transcript variants. [provided by RefSeq, May 2014] (NCBI Entrez Gene Database, 5596)
Link: http://www.ncbi.nlm.nih.gov/gene/5596
Set type: interacting protein
Association: protein-protein associations from low-throughput or high-throughput protein-protein interaction data
Measurement: association by data aggregation

Genes (19):
PSMA7 CCND3 CHRNA7 HSP90AB1 SFXN2 UBC ACSL3 GAB2 PFKP CALML3 FASTKD5 CRK MAPKAPK5 HSP90AA1 TLCD3A GAB1 ATP1A1 ERC1 TECR
